Organism: Bos taurus
Source: Gene Ontology annotations
Aspect: molecular function
Evidence codes: IBA biological aspect of ancestor; IEA electronic annotation; ISS sequence or structural similarity

Genes annotated directly (4):
- CBR1 (carbonyl reductase 1): enables, ISS; IEA
- KCNAB2 (potassium voltage-gated channel subfamily A regulatory beta subunit 2): enables, ISS; IBA; IEA
- AKR1A1 (aldo-keto reductase family 1 member A1): enables, IEA; ISS
- KCNAB1 (potassium voltage-gated channel subfamily A regulatory beta subunit 1): enables, ISS; IBA; IEA

Genes annotated directly: enables, IEA (4):
RDH12, AKR1B1, AKR1C3, RDH14

Further genes annotated to more specific terms (17):
LOC132342107, RDH8, LOC506594, 20ALPHA-HSD, AKR1B10, AKR1C4, MGC127133, RDH11, CBR3, RDH13, RDH10, DHRS3, DCXR, DHRS7, DHRS4, CBR2, AKR1D1

GO term: alcohol dehydrogenase (NADP+) activity
Catalysis of the reaction: an alcohol + NADP+ = an aldehyde or ketone + NADPH + H+.
Identifier: GO:0008106
Synonyms: alcohol:NADP dehydrogenase activity; aldehyde reductase (NADPH) activity; NADP-aldehyde reductase activity
Parent terms: is a alcohol dehydrogenase [NAD(P)+] activity
Child terms with annotated genes: aldose reductase (NADPH) activity (9); carbonyl reductase (NADPH) activity (8); all-trans-retinol dehydrogenase (NADP+) activity (10); 11-cis-retinol dehydrogenase (NADP+) activity (2)
